# Motor Cortex-cluster-THEMIS+ SNTG2+ Layer 6 Glutamatergic Neuron

Organism: Homo sapiens
Source: Enrichr library Azimuth 2023
Set type: marker genes of a cell type
Resource: https://azimuth.hubmapconsortium.org/

Genes (9):
- ADAMTS3 (ADAM metallopeptidase with thrombospondin type 1 motif 3)
- CLSTN2 (calsyntenin 2)
- CNTN5 (contactin 5)
- DCHS2 (dachsous cadherin-related 2)
- EDIL3 (EGF like and discoidin domains 3)
- LY86-AS1 (LY86 antisense RNA 1)
- SNTG2 (syntrophin gamma 2)
- TENM4 (teneurin transmembrane protein 4)
- THSD7B (thrombospondin type 1 domain containing 7B)
